# germ cell development

Organism: Gallus gallus
Source: Gene Ontology annotations
Aspect: biological process
Evidence codes: IBA biological aspect of ancestor; IEA electronic annotation; ISA sequence alignment

The process whose specific outcome is the progression of an immature germ cell over time, from its formation to the mature structure (gamete). A germ cell is any reproductive cell in a multicellular organism.

Genes annotated directly (4):
- DDX4 (DEAD-box helicase 4): involved in, IBA
- STAU1 (staufen double-stranded RNA binding protein 1): involved in, IBA
- STAU2 (staufen double-stranded RNA binding protein 2): involved in, IBA
- ATVR1 (serine/threonine-protein kinase receptor): involved in, ISA PMID:10885742

Genes annotated directly: involved in, IEA (10):
- BOLL (boule homolog, RNA binding protein)
- DSP (desmoplakin)
- DZIP1 (DAZ interacting zinc finger protein 1)
- GMCL1 (germ cell-less, spermatogenesis associated 1)
- MOV10L1 (Mov10 RISC complex RNA helicase like 1)
- NPR2 (natriuretic peptide receptor 2)
- PIWIL1 (piwi like RNA-mediated gene silencing 1)
- RARA (retinoic acid receptor alpha)
- TDRD1 (tudor domain containing 1)
- TDRD5 (tudor domain containing 5)

Further genes annotated to more specific terms (103):
A0A3Q2UBU5, A0A8V0X2W5, A0A8V0XLS7, A0A8V0ZJ05, A0A8V1ADX9, ABHD2, ACRBP, ADGB, ADGRG2, AGFG1, ARMC2, C1HXORF59, CCDC146, CCDC42, CDYL, CEP131, CEP57, CFAP20, CFAP206, CFAP43, CFAP44, CFAP54, CFAP58, CFAP61, CFAP65,
CFAP97D1, CFTR, CHD5, CTCF, DCAF13, DNAH1, DNAH12, DNAH3, DNALI1, DRC7, FXR1, GABRB3, HORMAD1, IFT81, IQCG, KMT2D, LOC121107539, LOC425470, LRRC46, MEI4, MEIG1, MEIOC, MNS1, MOS, NAIF1,
NANOS1, NANOS3, NME5, NPM2, NPPC, P15340, PCK1, PCK2, PDCL2, PLD6, PLN, PRMT7, PYGO1, RAB24, RBM46, RBP4, REC114, RFX2, RNF8, RSPH1, SEC23IP, SLC26A3, SLC9A8, SOX30, SPACA1,
SPAG17, SPATA16, SPEF2, STRA8, SYCP3, TDRD7, TDRKH, TPGS1, TRIP13, TSSK3, TSSK6, TSSK6L, TTC12, TTLL1, TTLL5, TTR, VPS13B, WASHC5, YTHDC2, YTHDF2, ZAR1, ZAR1L, ZDBF2, ZMYND12, ZP3,
ZP3L2, ZPBP1, ZPBP2

Identifier: GO:0007281
Synonyms: germ-cell development
Parent terms: is a developmental process involved in reproduction; is a cellular process involved in reproduction in multicellular organism; is a cell development; part of gamete generation
Child terms with annotated genes: spermatid development (73); germ-line stem cell division (1); oogenesis (35); oocyte development (20); genomic imprinting (4)
